Organism: Homo sapiens
Source: Harmonizome dataset GO Biological Process Annotations 2023
Set type: biological process
Association: gene-biological process associations from curated gene annotations
Measurement: association by literature curation

Genes (13):
- LMO2 (LIM domain only 2)
- CTSL (cathepsin L)
- CTSH (cathepsin H)
- THRB (thyroid hormone receptor beta)
- KLF9 (KLF transcription factor 9)
- GATA1 (GATA binding protein 1)
- MED1 (mediator complex subunit 1)
- CTSS (cathepsin S)
- RDX (radixin)
- HPN (hepsin)
- CTSB (cathepsin B)
- BRD8 (bromodomain containing 8)
- GAS2L1 (growth arrest specific 2 like 1)

Set: response to thyroid hormone
A change in state or activity of a cell or an organism (in terms of movement, secretion, enzyme production, gene expression, etc.) as a result of a thyroid hormone stimulus. (Gene Ontology, GO_0097066)
Link: http://amigo.geneontology.org/amigo/term/GO_0097066
